# migraine

Organism: Caenorhabditis elegans
Source: Alliance of Genome Resources disease annotations
Evidence codes: IEA electronic annotation; IMP mutant phenotype

A brain disease that is characterized by moderate to severe headaches, nausea, extreme sensitivity to light and sound and intense unilaterial throbbing or pulsing.

Associated genes (11):
- amx-2 (monoamine oxidase): implicated via orthology, IEA based on MAOA (Hsa)
- fzo-1 (Transmembrane GTPase fzo-1): marker via orthology, IEA based on Mfn1 (Rno)
- mthf-1 (putative methylenetetrahydrofolate reductase (NADPH)): implicated via orthology, IEA based on MTHFR (Hsa)
- ocr-1 (ANK_REP_REGION domain-containing protein;Ion transport domain-containing protein): implicated via orthology, IEA based on TRPV1 (Hsa)
- ocr-4 (Ion transport domain-containing protein): implicated via orthology, IEA based on TRPV1 (Hsa)
- osm-9 (Ion transport domain-containing protein): implicated via orthology, IEA based on TRPV1 (Hsa)
- phac-1 (Phosphatase and actin regulator 2): implicated via orthology, IEA based on PHACTR1 (Hsa)
- ser-7 (G-protein coupled receptors family 1 profile domain-containing protein): implicated via orthology, IEA based on Htr7 (Rno)
- twk-39 (Potassium channel domain-containing protein): implicated via orthology, IEA based on KCNK18 (Hsa)
- twk-48 (Potassium channel domain-containing protein): implicated via orthology, IEA based on KCNK18 (Hsa)
- unc-2 (Voltage-dependent calcium channel type A subunit alpha-1): implicated, IMP PMID:14675154 | implicated via orthology, IEA based on CACNA1A (Hsa)

Further genes annotated to more specific terms (9):
dop-2 dop-3 eat-6 enol-1 gldi-2 ocr-2 orai-1 stim-1 tbh-1

Identifier: DOID:6364
Synonyms: abdominal migraine; abdominal migraines; acute confusional migraine; acute confusional migraines; cervical migraine syndrome; cervical migraine syndromes
Parent terms: is a Primary Headache Disorders
Child terms with annotated genes: Stormorken syndrome (2); migraine with aura (10); migraine without aura (2)
